GO term: regulation protein catabolic process at presynapse
Species: Gallus gallus
Database: Gene Ontology annotations
Description: Any process that modulates the frequency, rate or extent of the chemical reactions and pathways resulting in the breakdown of a protein at the presynapse.
Identifier: GO:0140251
Parent terms: is a regulation protein catabolic process at synapse
Aspect: biological process
Evidence codes: IEA electronic annotation

Genes annotated directly (2):
- PARK2 (parkin RBR E3 ubiquitin protein ligase): involved in, IEA
- RAB26 (RAB26, member RAS oncogene family): involved in, IEA
